autosomal dominant nonsyndromic deafness 68
Homo sapiens, Rat Genome Database disease ontology annotations

An autosomal dominant nonsyndromic deafness that has material basis in mutation in the HOMER2 gene on chromosome 15q25.

Identifier: DOID:0110589
Synonyms: autosomal dominant deafness 68; AUTOSOMAL DOMINANT NONSYNDROMIC HEARING LOSS 68; DFNA68; HOMER2-related condition
Parent terms: is a autosomal dominant nonsyndromic deafness
Evidence codes: IAGP association of genotype and phenotype

Genes annotated directly (1):
- HOMER2 (homer scaffold protein 2): IAGP from ClinVar; IAGP from OMIM; IAGP from ClinVar PMID:25741868; 2 more
